Organism: Homo sapiens
Source: Gene Ontology annotations
Aspect: biological process
Evidence codes: IBA biological aspect of ancestor; IEA electronic annotation; IMP mutant phenotype; ISS sequence or structural similarity

Genes annotated directly (4):
- SIX3 (SIX homeobox 3): involved in, ISS; IEA
- KIF1B (kinesin family member 1B): involved in, IMP PMID:18334619
- MEGF10 (multiple EGF like domains 10): involved in, ISS
- ZPR1 (ZPR1 zinc finger): involved in, ISS; IEA

Genes annotated directly: involved in, IBA (4):
XKR4, XKR6, XKR7, XKR8

Further genes annotated to more specific terms (5):
PPP2R1B, ROBO2, SCRIB, SLIT2, SLIT3

GO term: apoptotic process involved in development
Any apoptotic process that is involved in anatomical structure development.
Identifier: GO:1902742
Synonyms: apoptotic cell death involved in anatomical structure development; apoptotic cell death involved in development of an anatomical structure; apoptotic process involved in anatomical structure development; apoptotic process involved in development of an anatomical structure; apoptotic programmed cell death involved in anatomical structure development; apoptotic programmed cell death involved in development of an anatomical structure
Parent terms: is a apoptotic process; part of anatomical structure development
Child terms with annotated genes: apoptotic process involved in morphogenesis (2); apoptotic process involved in luteolysis (3)
